Transcription factor: ARNTL2 (basic helix-loop-helix ARNT like 2)
Species: Homo sapiens
Database: ChEA3 tissue library, adipose
Content: genes co-expressed with the factor in samples of this tissue

Co-expressed genes (300):
CEP170, CENPI, DCBLD2, SUV39H2, SYNJ2, HS3ST3A1, NT5E, HAS2, BRIP1, RPSAP52, SSR3, CNIH3, LINC02693, PSD3, PHLDA1, BRCA2, ATP8B1, TTL, SACS, SLC9A7, KIF18A, HMGA2, TOPORS, ADAMTS6, MYO1B,
TUBB3, NLN, CIP2A, RAB27B, INTS7, NRAS, POLQ, KNL1, BDKRB1, PFKP, STC1, SOCS6, MSANTD3, FANCB, ATP13A3, SLC35F2, CDK14, SLC4A7, RAB3B, WDHD1, NAMPTP1, ECT2, BRIX1, CDCP1, ZNF518B,
KIAA1549L, SEMA7A, ADAMTSL1, KY, SH2D5, RASSF8, ARHGAP11A, CDC25A, NEIL3, IFNE, PGAM1P7, SPDL1, FJX1, PARPBP, GPRIN1, UGDH, CENPE, MMP16, DBF4, CLTC, COL13A1, VTA1, BTBD10, GPR68, RIN1,
SLC35E4, SSX2IP, CCIN, INSYN2B, KIF14, PCDHGC5, SLC2A13, VCAN, CKAP2L, EFL1, ASPM, IPO7, FOXL1, CLDN11, UTP25, FOSL1, IL13RA2, TTK, SHCBP1, NCAPG, BARD1, TMEM200A, DOCK10, POLE2, POMK,
KIF20B, MND1, FBXO5, ZCCHC4, ZNF398, CENPF, YIPF5, ETV1, SLC20A1, MAD2L1, DEPDC1, SLC25A32, HEATR1, PPAT, GNPNAT1, ZWILCH, RGMB, SKA3, CARNMT1, RFX8, PSMG1, NUP205, SACK1G, TMEM158, CEND1,
CIT, ATAD2, FRMD5, NUP93, NEK10, VEPH1, E2F7, CTD-2194F4.2, AXL, PANX1, SDC1, BLM, CSMD2, HELLS, IFNWP19, TPBG, MCFD2, ERCC6L, NCS1, ITGA5, SIPA1L3, MAPK6, PPP2R3A, FRMD6, CLCN5,
KIF11, CALR, NIBAN2, FLNC, CAMK1G, SAMD15, FIBCD1, GNAI3, XRCC5, HASPIN, ORC1, KIF23, NTSR1, POFUT4, F2RL1, PLAUR, PLEK2, CDCA2, ARSI, CTD-2375G15.1, EXO1, IFNA1, HMGXB3, RP11-404P21.8, POLR3A,
PDCD1LG2, SGTB, NRG1, KIF15, AHRR, FAM86EP, CCNA2, DCAF13, CENPK, FERMT1, ARHGAP22, CEP170P1, PLK4, LRRC59, HK1, MEAK7, BUB1, HMGA1, RNF8, HSPA13, TIAM1, SOCS5, MTMR2, MTCL1, FHOD3,
NUF2, ZNF215, SAMTOR, UHRF1, ELOVL4, KCNQ5, NUDCD1, SMS, TRIP13, RAD51, FAM180A, STX1A, CA12, ARSJ, UCK2, GDNF, RRP1B, TNFRSF12A, FRMPD1, EPHB1, STYK1, RND3, CLDN12, LMNB2, LMAN1,
ABCE1, RP11-108A14.2, PI4K2B, DTL, SERPINB8, SPHK1, MELK, GREM2, TMTC3, EPRS1, MAP1A, NOC3L, CEP55, OSBPL8, BAG2, CDCA4, TSR1, EVA1A, NGEF, HOXA1, ULBP3, PRKCA, RP11-253M7.3, TARS1, STT3B,
EPGN, RGS7, ZNF697, IL12A, DLGAP5, PPM1AP1, CLBA1, RAI14, EME1, FANCA, SLC6A15, GRAMD1B, UTP20, FGF5, TXNDC9, CCDC138, KCNIP4, IPO5, POP1, SCUBE3, CENPO, EIF2AK4, NEK2, ZNF85, PLEKHN1,
HYCC1, SRPK1, RAD51AP1, IBTK, GINS2, SLC7A1, GSTCD, PUM3, TICRR, TMEM132B, G3BP1, EXT1, ESPL1, LYPD1, RAN, NSMCE3, ZBTB38, SPTY2D1, YOD1, CHEK1, COPB2, ABHD17B, KRTAP2-3, C4orf46, CTU2
